HP_ABNORMAL_NASOLACRIMAL_SYSTEM_MORPHOLOGY
Homo sapiens, MSigDB 2026.2.Hs, Human Phenotype Ontology

Abnormal nasolacrimal system morphology. An abnormality of the nasolacrimal drainage system, which serves as a conduit for tear flow from the external eye to the nasal cavity. [HPO_CONTRIBUTOR:DDD_ncarter]

Exact source: HP:0000614

Members (94):
USB1, PAX1, BCL10, YY1, SMC5, NOP10, KMT2D, NIPAL4, CREBBP, GLI2, ABCA12, FGFR1, KAT6A, PPP1CB, KDM2B, SMCHD1, TGM1, PTPN22, SOX6, SPRED2, CYP4F22, FOXL2, TET3, SULT2B1, PPP2R3C,
IGSF3, KIF11, TFAP2A, PRMT7, CACHD1, SIX5, GRIP1, FRAS1, LEMD3, HCCS, FOXP1, COX7B, BIRC3, BTNL2, FGF10, TRRAP, TP63, ALOX12B, SIX1, KAT6B, PTDSS1, MEGF8, POLR1B, TWIST1, FGFR2,
HLA-DPB1, EP300, KNSTRN, HLA-DPA1, FREM2, HMX1, UBR1, PAX3, ALOXE3, EYA1, TCOF1, PEX1, PIK3CD, MALT1, KDM6A, NDUFB11, SDR9C7, GJB2, PRR12, FEM1B, POLR1C, HLA-DRB1, SMC3, ASPRV1, TAF1,
CD151, SF3B4, CTLA4, FREM1, MED12, SLC25A24, FGFR3, POLR1D, PRTN3, GJB6, PEX6, SATB2, LIPN, KRAS, NHP2, NIPBL, TGDS, MBTPS2, SOX10
